Organism: Mus musculus
Source: singleCellBase
Tissue: Salivary gland

Markers, PMID 33305192 (1):
Tubb3

Cell type: Neural cells, Salivary gland
Papers: Generation of a Single-Cell RNAseq Atlas of Murine Salivary Gland Development
